ONECUT3 (one cut homeobox 3)
Homo sapiens, ChEA3 tissue library, innate immunity

Content: genes co-expressed with the factor in samples of this tissue

Co-expressed genes (300):
NEK5, RP11-111M22.2, CCNB3P1, NPFFR1, ACKR2, PGBD4, GPLD1, SAG, FAM221A, GCNT3, RAD54L2, AC008914.1, CHST6, PCDHB1, PGM5P2, HNRNPA1P54, RHD, MAB21L3, CYP4F8, PLPP2, SPINK9, NOS1, CYP3A5, CFAP92, MLANA,
SLC3A1, SCRG1, DNAH2, RP5-994D16.11, EFCAB5, ZBTB8B, MANSC1, SPP2, RPS6KA5, CFAP69, MCF2L2, SCLY, CTC-543D15.1, POTEC, METTL8, ZNF442, CRPPA, GSDMB, CIBAR1P2, FANCD2, MYLK3, SLC24A2, PLA2R1, CYP1A2, ZNF527,
GSTO2, ZNF835, SKINT1L, ZNF665, CNDP1, SLX4IP, PKD1L2, CHST12, DEPDC4, ZNF546, TCF23, KLK2, SPATA6L, CEP41, TMPRSS4, MINAR2, AGBL4, ZNF26, LMOD3, GDPGP1, ZC3H8, NAALADL2, CCDC122, ZBTB25, LCTL,
AC008565.1, SPATA17, CA5A, EXPH5, ASB3, CPEB1, KCNJ6, FAM228B, MS4A2, HSD17B2, MARCKSL1P2, HERC2P8, CEACAM22P, ZNF829, NANOG, ADARB2, KLRD1, RBM22P2, ZNF891, HERC2P5, AARD, SIX3, KCNG4, FAM107A, TOGARAM2,
DCD, DPP6, WTIP, WFDC1, RP11-484L7.1, BTBD9, GEMIN6, RP11-38O23.4, CTD-2062F14.2, YAF2, C12orf60, ETFBKMT, RIC8B, COMP, ERBB3, FRK, RP11-307A17.2, RP5-1198O20.5, MTO1, REXO1L1P, KIF6, ARHGEF26, AC073065.3, SCYL3, SLC35A3,
C8orf34, PLD5, ALG14, EFCAB11, GRAMD4P3, PLAG1, HTN1, FBXL18, KIR3DX1, ANK3, KCNB1, C2orf81, SLC13A5, COL8A1, METTL21A, CRX, PCDHGA8, PPIAL4G, SLC9A4, ARID5B, HEPACAM, CTD-2521M24.4, TSPAN10, TFAP4, ATAD3C,
NMD3, TMEM212, TMC2, LRRC2, ADAM32, PDE11A, TBC1D8B, GALR1, SULT1B1, AC004386.4, ZBTB8A, RP11-229P13.2, FGF8, SHISA2, C6orf132, CCN5, CYP2C9, CMB9-22P13.1, GLIPR1L2, ZNF280B, SHOX, KAT7, MGAT4C, AC006509.7, TRIML2,
GYG2P1, MGA, OR9Q1, POU2AF1, FBXO15, SRGAP1, ZDHHC15, NEUROD1, ZNF688, HSD17B13, RP11-24B13.2, ZNF426, C4orf36, CLDN11, RNFT2, MYO15A, RP11-324H7.1, RP5-928E24.4, CYB5R5, ZNF70, TRAPPC3L, RP11-515E23.1, CCNI2, GJD2, RPS3AP46,
RP11-290O12.1, PIWIL3, KCNV1, CNOT7, EEF1A1P31, CCBE1, PRSS27, TRIM72, RP11-231P20.2, GUSBP3, SHH, KCNH5, DNASE1, RP11-382D8.5, MYCBPAP, GGT6, EYA1, SLC60A2P1, ZNF850, ADAMTSL3, RP11-93O17.2, GNRHR2, Z97634.3, ZNF774, LIPH,
SPIRE2, CFAP107, PTCHD1, WDR43, SYT12, ZNF562, NUDT6, NOPCHAP1, TMEM213, GOLGA6L2, RP11-358L22.2, RP11-354K4.1, STAP2, ZNF486, MRPS23, LCN15, ZNF268, PPP1R13L, RASEF, NAP1L6P, ANKS1B, CDH19, MROH7, UBXN6, H2BC26,
COL28A1, VSIG10, TRIM73, KCNE4, GCM1, WDPCP, SLC1A6, MARVELD2, CCDC169, AKR1B15, PDZD7, RIMS2, SLC4A1, SLC35G5, FBXO48, ZNF793, RP11-749H20.3, SLC28A2, RP11-99A14.1, TMEM144, MMS22L, ZNF674, AFG2A, ZNF397, CFAP54,
CFAP74, GANC, PRR19, PDZD8, ZNF383, MOGAT3, CATSPERG, OR4A14P, GABPB2, FUT1, YWHAQP5, SLC14A2, ZNF462, CDKL5, PCDHA5, AP006285.1, AP006285.2, MTRFR, AC109486.1, FGF13, STPG1, WDR93, ZNF99, PKP2, AC009060.1
